Organism: Sus scrofa
Source: Gene Ontology annotations
Aspect: biological process
Evidence codes: IBA biological aspect of ancestor; IEA electronic annotation

Genes annotated directly (1):
- TMEM132E (transmembrane protein 132E): involved in, IBA; IEA

GO term: posterior lateral line neuromast hair cell development
The process whose specific outcome is the progression of a posterior lateral line neuromast hair cell over time, from its formation to the mature structure. A neuromast hair cell is a hair cell that acts as a sensory receptor of the neuromast; it is morphologically polarized as a result of the relative position of the single kinocilium and the clusters of stereocilia on its apical surface. Cell development does not include the steps involved in committing a cell to a specific fate.
Identifier: GO:0035677
Parent terms: is a neuromast hair cell development; part of posterior lateral line neuromast hair cell differentiation
